Organism: Canis lupus familiaris
Source: Gene Ontology annotations
Aspect: molecular function
Evidence codes: IEA electronic annotation

Genes annotated directly (1):
- SAMHD1 (SAM and HD domain containing deoxynucleoside triphosphate triphosphohydrolase 1): enables, IEA

GO term: dGTP binding
Binding to dGTP, deoxyguanosine triphosphate.
Identifier: GO:0032567
Parent terms: is a guanyl deoxyribonucleotide binding; is a anion binding
